# Leukemia_Takeda06_172genes

Organism: Homo sapiens
Source: GeneSigDB
Tissue: Leukemia
Study organism: Human
Platform: affy_U133Plus2
Source paper: PMID 16818636, TableS11

TABLE SI. Effect of NUP98-HOXA9 on gene transcription at 6 h after transfection

Genes (132):
- AC051642.1
- AC097470.1
- AC112641.1
- AQP1 (aquaporin 1 (Colton blood group))
- ATP6V0D2 (ATPase H+ transporting V0 subunit d2)
- CA8 (carbonic anhydrase 8 (inactive))
- CACNA1G (calcium voltage-gated channel subunit alpha1 G)
- CALCRL (calcitonin receptor like receptor)
- CARNMT1 (carnosine N-methyltransferase 1)
- CAVIN2 (caveolae associated protein 2)
- CBX3 (chromobox 3)
- CCL2 (C-C motif chemokine ligand 2)
- CCL4 (C-C motif chemokine ligand 4)
- CCR1 (C-C motif chemokine receptor 1)
- CD69 (CD69 molecule)
- CD80 (CD80 molecule)
- CDH9 (cadherin 9)
- CEP70 (centrosomal protein 70)
- CLMN (calmin)
- CMAHP (cytidine monophospho-N-acetylneuraminic acid hydroxylase, pseudogene)
- CORO2A (coronin 2A)
- CRIM1 (cysteine rich transmembrane BMP regulator 1)
- DACH1 (dachshund family transcription factor 1)
- DHRS9 (dehydrogenase/reductase 9)
- DLX2 (distal-less homeobox 2)
- DMXL2 (Dmx like 2)
- DYRK1A (dual specificity tyrosine phosphorylation regulated kinase 1A)
- EDN1 (endothelin 1)
- EVI2A (ecotropic viral integration site 2A)
- FBXO16 (F-box protein 16)
- FGF7 (fibroblast growth factor 7)
- FIGN (fidgetin, microtubule severing factor)
- FKBP5 (FKBP prolyl isomerase 5)
- FLT3 (fms related receptor tyrosine kinase 3)
- FRMD6 (FERM domain containing 6)
- GAS2L3 (growth arrest specific 2 like 3)
- GAS7 (growth arrest specific 7)
- GASK1B (golgi associated kinase 1B)
- GLIPR1 (GLI pathogenesis related 1)
- GLYATL2 (glycine-N-acyltransferase like 2)
- GNAI1 (G protein subunit alpha i1)
- GPR21 (G protein-coupled receptor 21)
- GRK3 (G protein-coupled receptor kinase 3)
- HEATR5A (HEAT repeat containing 5A)
- HIP1R (huntingtin interacting protein 1 related)
- HMOX1 (heme oxygenase 1)
- HOXA3 (homeobox A3)
- HOXA4 (homeobox A4)
- HOXA5 (homeobox A5)
- HOXB3 (homeobox B3)
- HOXC6 (homeobox C6)
- HPGD (15-hydroxyprostaglandin dehydrogenase)
- HTRA3 (HtrA serine peptidase 3)
- IFNB1 (interferon beta 1)
- IL18 (interleukin 18)
- IL6R (interleukin 6 receptor)
- IL7R (interleukin 7 receptor)
- INHBA (inhibin subunit beta A)
- INPP4B (inositol polyphosphate-4-phosphatase type II B)
- IRAK2 (interleukin 1 receptor associated kinase 2)
- JCHAIN (joining chain of multimeric IgA and IgM)
- KDM6B (lysine demethylase 6B)
- KLF5 (KLF transcription factor 5)
- KMO (kynurenine 3-monooxygenase)
- LIMCH1 (LIM and calponin homology domains 1)
- LPAR6 (lysophosphatidic acid receptor 6)
- MACIR (macrophage immunometabolism regulator)
- MAMDC2 (MAM domain containing 2)
- MCTP1 (multiple C2 and transmembrane domain containing 1)
- MECOM (MDS1 and EVI1 complex locus)
- MMP7 (matrix metallopeptidase 7)
- MS4A4A (membrane spanning 4-domains A4A)
- MSX1 (msh homeobox 1)
- NEAT1 (nuclear paraspeckle assembly transcript 1)
- NINJ1 (ninjurin 1)
- NME7 (NME/NM23 family member 7)
- NR4A2 (nuclear receptor subfamily 4 group A member 2)
- NRG4 (neuregulin 4)
- OLFM3 (olfactomedin 3)
- P2RX7 (purinergic receptor P2X 7)
- P2RY12 (purinergic receptor P2Y12)
- PBX3 (PBX homeobox 3)
- PCDH17 (protocadherin 17)
- PCDH9 (protocadherin 9)
- PCOLCE2 (procollagen C-endopeptidase enhancer 2)
- PDE4DIP (phosphodiesterase 4D interacting protein)
- PDGFA (platelet derived growth factor subunit A)
- PLA2G4A (phospholipase A2 group IVA)
- PLCL1 (phospholipase C like 1 (inactive))
- PLN (phospholamban)
- PTPN13 (protein tyrosine phosphatase non-receptor type 13)
- PTPRC (protein tyrosine phosphatase receptor type C)
- RAB12 (RAB12, member RAS oncogene family)
- RARA (retinoic acid receptor alpha)
- RGCC (regulator of cell cycle)
- RHOB (ras homolog family member B)
- RP1-170O19.21
- RP11-203P23.1
- RP11-357H14.7
- RP11-90K6.1
- S100A10 (S100 calcium binding protein A10)
- SCML1 (Scm polycomb group protein like 1)
- SCN2A (sodium voltage-gated channel alpha subunit 2)
- SEMA3C (semaphorin 3C)
- SERPINE1 (serpin family E member 1)
- SERPINI1 (serpin family I member 1)
- SHISA2 (shisa family member 2)
- SLC1A6 (solute carrier family 1 member 6)
- SLC25A36 (solute carrier family 25 member 36)
- SLC4A2 (solute carrier family 4 member 2)
- SLCO4C1 (solute carrier organic anion transporter family member 4C1)
- SPRED1 (sprouty related EVH1 domain containing 1)
- SPTAN1 (spectrin alpha, non-erythrocytic 1)
- SRP68 (signal recognition particle 68)
- ST6GALNAC1 (ST6 N-acetylgalactosaminide alpha-2,6-sialyltransferase 1)
- STAT4 (signal transducer and activator of transcription 4)
- STK4 (serine/threonine kinase 4)
- SYBU (syntabulin)
- TEX15 (testis expressed 15, meiosis and synapsis associated)
- TM4SF1 (transmembrane 4 L six family member 1)
- TNFSF8 (TNF superfamily member 8)
- TOX (thymocyte selection associated high mobility group box)
- TRAF1 (TNF receptor associated factor 1)
- TRIB2 (tribbles pseudokinase 2)
- TSPAN12 (tetraspanin 12)
- TYRP1 (tyrosinase related protein 1)
- USP32 (ubiquitin specific peptidase 32)
- VASH1 (vasohibin 1)
- XCL1 (X-C motif chemokine ligand 1)
- XXYAC-R12DG2.2
- ZFP36 (ZFP36 zinc finger CCCH-type)
- ZNF503 (zinc finger protein 503)
